SC-834 ()
Homo sapiens, Harmonizome dataset NURSA Protein Complexes

Set type: protein complex
Association: protein-protein complex associations by identification of protein in complex recovered using IP-MS
Measurement: protein complex by immuno-precipitation followed by mass spectrometry

Genes (73):
MAPKAP1, NUMA1, DCD, CCAR2, HSP90AB1, HNRNPA2B1, CTBP2, IRAG2, TUBA1C, KIF5B, POLDIP3, RUVBL2, RPS4X, LMNA, NFKB2, USP43, ZEB1, CCDC25, EPRS1, NOP2, HSPA5, NFKB1, H2BC3, MYG1, ACTB,
GAPDH, GMIP, BAG3, CAPZA1, CTHRC1, TUBB3, NUCLEOLIN, HSPA1A, CEP290, XRCC6, ZSWIM9, CLTC, EEF1A1, MON2, TUBB, SMARCA1, HSPA8, KLC4, SYNCRIP, ACTBL2, PCBP1, HSPB1, TOP2B, CAPZB, TFG,
TRIM21, TUBB4B, PLCH1, TCEA2, GAR1, MTA2, RELA, HNRNPM, PARP1, HCFC1, DDX5, LARS1, APEH, FHL3, TOP2A, DNAJC2, PABPC4, HIP1R, CD2AP, RICTOR, EEF1G, MKI67, RUVBL1
